autosomal recessive chronic granulomatous disease 2
Xenopus laevis, Alliance of Genome Resources disease annotations

A chronic granulomatous disease characterized by autosomal recessive inheritance that has material basis in mutation in the NCF2 gene on chromosome 1q25.

Identifier: DOID:0070191
Synonyms: autosomal recessive CGD, cytochrome B-positive, type II; autosomal recessive chronic granulomatous disease, cytochrome B-positive, type 2; autosomal recessive chronic granulomatous disease cytochrome b-positive type II; CDG2; CGD2; chronic granulomatous disease due to deficiency of NCF-2
Parent terms: is a autosomal recessive disease; is a chronic granulomatous disease
Evidence codes: IEA electronic annotation

Associated genes (1):
- ncf2.L (neutrophil cytosolic factor 2 L homeolog): implicated via orthology, IEA based on NCF2 (Hsa)
